Organism: Arabidopsis thaliana
Source: miEAA, miRBase Cluster precursor

microRNAs (2):
ath-MIR2936, ath-MIR5635d

microRNA set: chr4 1023912 1046983
